# HCC1195 LUNG

Organism: Homo sapiens
Source: Enrichr library Cancer Cell Line Encyclopedia
Set type: genes highly expressed in a cancer cell line relative to other lines
Resource: https://portals.broadinstitute.org/ccle/home

Genes (240):
ISM1, SLC60A1, ZFP42, LOC100507039, ATP12A, ZNF189, TREM1, PPP2R3C, LOC100505905, EAPP, ACHE, APLN, ZSWIM3, AHCYL2, SACK1A, SPRING1, RLN1, PEX13, ZNF707, FLJ40288, CYB561D1, FBXO33, GDPD5, FOXB1, LOC100506914,
FRMD6-AS1, WFDC3, HCAR1, LOC100506504, MYOM1, RLN2, SNX6, LOC100506428, LOC400692, GAREM2, LINC00112, HPCAL4, RSPH9, SAV1, NOSTRIN, EPHX3, CEACAM19, B3GNT7, LOC100287558, STK40, BARX1, KCNG2, BAZ1A, MAGEC1, USB1,
SPMIP8, GKN2, FHIP1A, NKX2-1, TMX1, NKX2-8, SIGLEC6, RNF19B, PDE6A, NTSR2, C3orf36, MCF2, PAX9, RPH3AL, BRMS1L, DTD2, STXBP4, GUCY2D, TMPRSS13, TMPRSS11E, LOC100499466, LOC730184, IL17RD, LEPR, ENPEP,
ADRB1, GFRA3, SFTPA2, COX7B2, BMPER, LHFPL1, TRIM33, SCN4A, STK32A, DNTTIP1, PSG3, RNF181, LOC100506930, FLVCR2, MINDY1, FAM228A, TFF1, AP4S1, BMF, LOC152225, FOXJ1, CXCR1, FGF6, ZDHHC18, VSIG1,
PLEKHG2, SFTPB, FAM222B, HPN, BCAS2, PHACTR3, MSMB, IKZF4, RASL10A, GABBR2, LIN28A, FLJ32790, CHRNA9, NCOR2, GALNT8, PRPF40B, FAM227B, TFAP2D, LOC100129794, CSDE1, ST6GALNAC1, PAEP, ANKRD34A, VPS33A, OBP2A,
B4GALNT3, CACNA1I, BRDT, SFTA3, LOC541472, NRAS, PRORP, C1orf210, C2orf81, SPTSSB, SRP54, WIF1, NLRP12, DNMT3A, NKX2-1-AS1, ADGRF5, RPGRIP1, ZG16, MBIP, TMEM213, SCEL, AKIRIN1, MAGEB1, SHE, AQP5,
DMAC2L, SUOX, DSCAML1, FNDC5, ARF6, NRK, ADGRB1, CHRNA1, CNGA3, B3GNT6, PDE7B, ITIH5, LOC100128840, FBXO39, CT83, GIPC3, FZD9, MGAT2, TDRD1, LOC100287813, SYT2, TSACC, CALY, CXCR6, MOGS,
LY6S-AS1, ATP11A, BEAN1, SCFD1, CYP1A2, HIPK1, KCNK13, LINC01816, SLC45A4, ACOXL, FILIP1, SLCO2A1, AZIN2, MAGEC2, SGSM1, TTLL11, CAPN6, TEX56P, LOC100506030, PDK4, STK31, TMEM156, SPRED2, CCNY, FAM177A1,
MMP17, EMID1, ESYT3, LOC375196, C5orf58, PLA2G7, SLC46A2, SEC23A, NGEF, KREMEN1, HPSE2, ATG16L1, RNF148, MBD2, LOC154872, TNNI3, FAXDC2, POMC, LARGE2, PCP4L1, LOC441461, GEMIN2, SCN2B, TDRD10, CXCL17,
MAGEA8, XK, DPPA4, C14orf119, MNMIP1, HOPX, ODAD3, GPR37, SERPIND1, MFSD2A, STRN3, XKRX, ATG13, AP1B1, DRC12
